PMC6547541-13059 2019 1713 MOESM2 ESM.xlsx-PageRank UP-Unnamed 44
Homo sapiens, Enrichr library Rummagene signatures

Study: PMC6547541
Set type: gene sets mined from supplementary tables of open-access papers
Resource: https://rummagene.com/

Labelled up (20):
SLIT3 SLC38A3 SNAI2 TCF21 YBX1 TLR4 MAPRE3 VWC2L ZNF394 POU2F3 TWIST1 TLE2 NDN USP2 TXN TXK PTGIS NCK2 RORB PSME1
